Organism: Homo sapiens
Source: Harmonizome dataset GeneRIF Biological Term Annotations
Set type: biological term
Association: gene-biological term associations from literature-supported statements describing functions of genes
Measurement: association by literature curation

Genes (16):
C3 CD46 CD55 CXCL10 CXCL8 HSPB1 ICAM1 IFNG IL1A IL1B IL1R2 STAT1 STAT2 STAT3 TNF UBQLN4

Gene list: mumps
A viral infectious disease that results_in inflammation located_in salivary gland, has_material_basis_in Mumps virus, which is transmitted_by droplet spread of saliva or mucus from the mouth, nose, or throat of an infected person, or transmitted_by contaminated fomites. The infection has_symptom fever, has_symptom headache, has_symptom muscle aches, has_symptom tiredness, has_symptom loss of appetite, has_symptom swollen and tender salivary glands under the ears or jaw on one or both sides of the face. (Human Disease Ontology, DOID_10264)
